# Noonan syndrome 4

Organism: Caenorhabditis elegans
Source: Alliance of Genome Resources disease annotations
Evidence codes: IEA electronic annotation

A Noonan syndrome that has material basis in heterozygous mutation in the SOS1 gene on chromosome 2p22.

Associated genes (1):
- sos-1 (Son of sevenless homolog): implicated via orthology, IEA based on SOS1 (Hsa), Sos1 (Mmu)

Identifier: DOID:0060582
Synonyms: NS4
Parent terms: is a autosomal dominant disease; is a Noonan syndrome
